Organism: Mus musculus
Source: MSigDB 2026.2.Mm, Mammalian Phenotype Ontology

Members (11):
Adrb3 Plin1 Cdkn1b Esr1 Tbc1d4 Cebpb Fabp2 Pla2g1b Mstn Cdkn1a Gpd2

Gene list: MP_ABNORMAL_UTERINE_FAT_PAD_MORPHOLOGY
any structural anomaly of the encapsulated adipose tissue associated with the uterus
Exact source: MP:0008900
